gamma-aminobutyric acid transport
Mus musculus, Gene Ontology annotations

The directed movement of gamma-aminobutyric acid (GABA, 4-aminobutyrate), an amino acid which acts as a neurotransmitter in some organisms, into, out of or within a cell, or between cells, by means of some agent such as a transporter or pore.

Identifier: GO:0015812
Synonyms: 4-aminobutanoate transport; 4-aminobutyrate transport; GABA transport
Parent terms: is a amino acid transport; is a carboxylic acid transport; is a nitrogen compound transport
Child terms with annotated genes: gamma-aminobutyric acid secretion (10); gamma-aminobutyric acid reuptake (1); gamma-aminobutyric acid import (6)
Aspect: biological process
Evidence codes: IBA biological aspect of ancestor; IDA direct assay; IEA electronic annotation; ISO sequence orthology; ISS sequence or structural similarity

Genes annotated directly (2):
- Slc32a1 (solute carrier family 32 (GABA vesicular transporter), member 1): involved in, IBA; ISO; IEA
- Slc6a12 (solute carrier family 6 (neurotransmitter transporter, betaine/GABA), member 12): involved in, IDA PMID:1517200; ISS; ISO

Genes annotated directly: involved in, IEA (4):
Slc6a11, Slc6a8, Slc36a2, Slc36a1

Further genes annotated to more specific terms (14):
- Apba1 (amyloid beta precursor protein binding family A member 1)
- Best1 (bestrophin 1)
- Cacna1a (calcium channel, voltage-dependent, P/Q type, alpha 1A subunit)
- Cacnb4 (calcium channel, voltage-dependent, beta 4 subunit)
- Crh (corticotropin releasing hormone)
- Nf1 (neurofibromin 1)
- Nherf1 (NHERF family PDZ scaffold protein 1)
- Pak1 (p21 (RAC1) activated kinase 1)
- Pnoc (prepronociceptin)
- Slc6a1 (solute carrier family 6 (neurotransmitter transporter, GABA), member 1)
- Slc6a13 (solute carrier family 6 (neurotransmitter transporter, GABA), member 13)
- Slc6a6 (solute carrier family 6 (neurotransmitter transporter, taurine), member 6)
- Slc7a14 (solute carrier family 7 (cationic amino acid transporter, y+ system), member 14)
- Trpc4 (transient receptor potential cation channel, subfamily C, member 4)
